Organism: Homo sapiens
Source: Harmonizome dataset CCLE Cell Line Gene Mutation Profiles
Set type: cell line
Association: gene-cell line associations by mutation of gene in cell line
Measurement: gene mutation by hybrid capture sequencing

Genes (104):
- AAK1 (AP2 associated kinase 1)
- ACVRL1 (activin A receptor like type 1)
- ADAM22 (ADAM metallopeptidase domain 22)
- ADAM28 (ADAM metallopeptidase domain 28)
- ADGRG4 (adhesion G protein-coupled receptor G4)
- AKAP12 (A-kinase anchoring protein 12)
- AKAP9 (A-kinase anchoring protein 9)
- ALPK1 (alpha kinase 1)
- ALS2 (alsin Rho guanine nucleotide exchange factor ALS2)
- APC (APC regulator of Wnt signaling pathway)
- CACNB2 (calcium voltage-gated channel auxiliary subunit beta 2)
- CBFA2T3 (CBFA2/RUNX1 partner transcriptional co-repressor 3)
- CDK11B (cyclin dependent kinase 11B)
- CDK14 (cyclin dependent kinase 14)
- CDK6 (cyclin dependent kinase 6)
- CEP43 (centrosomal protein 43)
- CHRNA5 (cholinergic receptor nicotinic alpha 5 subunit)
- CIITA (class II major histocompatibility complex transactivator)
- CLTCL1 (clathrin heavy chain like 1)
- CNTN5 (contactin 5)
- CPAMD8 (C3 and PZP like alpha-2-macroglobulin domain containing 8)
- CSMD3 (CUB and Sushi multiple domains 3)
- CSNK1D (casein kinase 1 delta)
- CSNK1E (casein kinase 1 epsilon)
- CTBP2 (C-terminal binding protein 2)
- CYP27B1 (cytochrome P450 family 27 subfamily B member 1)
- CYSLTR2 (cysteinyl leukotriene receptor 2)
- DDR2 (discoidin domain receptor tyrosine kinase 2)
- DNMT3B (DNA methyltransferase 3 beta)
- ECM1 (extracellular matrix protein 1)
- EDN1 (endothelin 1)
- EIF3A (eukaryotic translation initiation factor 3 subunit A)
- EPHA4 (EPH receptor A4)
- EPHA6 (EPH receptor A6)
- ERBB2 (erb-b2 receptor tyrosine kinase 2)
- ERBB3 (erb-b2 receptor tyrosine kinase 3)
- ERCC2 (ERCC excision repair 2, TFIIH core complex helicase subunit)
- FANCD2 (FA complementation group D2)
- FLI1 (Fli-1 proto-oncogene, ETS transcription factor)
- FLNC (filamin C)
- FLT4 (fms related receptor tyrosine kinase 4)
- FN1 (fibronectin 1)
- FSCB (fibrous sheath CABYR binding protein)
- GRB2 (growth factor receptor bound protein 2)
- GRIA3 (glutamate ionotropic receptor AMPA type subunit 3)
- GTSE1 (G2 and S-phase expressed 1)
- GUCY2C (guanylate cyclase 2C)
- HIF1A (hypoxia inducible factor 1 subunit alpha)
- ILK (integrin linked kinase)
- KAT6B (lysine acetyltransferase 6B)
- MAMDC4 (MAM domain containing 4)
- MAP2K1 (mitogen-activated protein kinase kinase 1)
- MAP3K14 (mitogen-activated protein kinase kinase kinase 14)
- MAP3K5 (mitogen-activated protein kinase kinase kinase 5)
- MARK3 (microtubule affinity regulating kinase 3)
- MAST1 (microtubule associated serine/threonine kinase 1)
- MLF1 (myeloid leukemia factor 1)
- MLLT6 (MLLT6, PHD finger containing)
- MSI2 (musashi RNA binding protein 2)
- MTCL1 (microtubule crosslinking factor 1)
- MYH10 (myosin heavy chain 10)
- MYLK (myosin light chain kinase)
- NCAM1 (neural cell adhesion molecule 1)
- NCOA1 (nuclear receptor coactivator 1)
- NCOA3 (nuclear receptor coactivator 3)
- NEK3 (NIMA related kinase 3)
- NFIA (nuclear factor I A)
- NPM1 (nucleophosmin 1)
- NPR1 (natriuretic peptide receptor 1)
- NR1H2 (nuclear receptor subfamily 1 group H member 2)
- PAX3 (paired box 3)
- PAX5 (paired box 5)
- PCDH15 (protocadherin related 15)
- PDE4DIP (phosphodiesterase 4D interacting protein)
- PDK4 (pyruvate dehydrogenase kinase 4)
- PGR (progesterone receptor)
- PIK3C2A (phosphatidylinositol-4-phosphate 3-kinase catalytic subunit type 2 alpha)
- PIP4K2C (phosphatidylinositol-5-phosphate 4-kinase type 2 gamma)
- PLK3 (polo like kinase 3)
- PRKDC (protein kinase, DNA-activated, catalytic subunit)
- PRKG2 (protein kinase cGMP-dependent 2)
- RALBP1 (ralA binding protein 1)
- RAPGEF2 (Rap guanine nucleotide exchange factor 2)
- RB1 (RB transcriptional corepressor 1)
- RECQL4 (RecQ like helicase 4)
- RPS6KA2 (ribosomal protein S6 kinase A2)
- RPS6KA5 (ribosomal protein S6 kinase A5)
- RPS6KB1 (ribosomal protein S6 kinase B1)
- SACS (sacsin molecular chaperone)
- SCYL2 (SCY1 like pseudokinase 2)
- SEMA5B (semaphorin 5B)
- SMAD4 (SMAD family member 4)
- STAT1 (signal transducer and activator of transcription 1)
- TMEM123 (transmembrane protein 123)
- TNKS2 (tankyrase 2)
- TP53 (tumor protein p53)
- TRIP11 (thyroid hormone receptor interactor 11)
- TRPM6 (transient receptor potential cation channel subfamily M member 6)
- TTN (titin)
- ULK1 (unc-51 like autophagy activating kinase 1)
- VEGFC (vascular endothelial growth factor C)
- VRK1 (VRK serine/threonine kinase 1)
- WNK1 (WNK lysine deficient protein kinase 1)
- ZNF217 (zinc finger protein 217)

Gene list: ECC10
A immortal human stomach-derived cell line cell that has the characteristics: Small cell gastrointestinal carcinoma with c-myc overexpression. Cell growth is slow. (Cell Line Ontology, CLO_0050796)
